# phagolysosome assembly

Organism: Drosophila melanogaster
Source: Gene Ontology annotations
Aspect: biological process
Evidence codes: IBA biological aspect of ancestor; IMP mutant phenotype

The process that results in the fusion of a phagosome, a vesicle formed by phagocytosis, with a lysosome.

Genes annotated directly (1):
- Rab14 (Rab14): involved in, IMP PMID:24119134; IBA

Further genes annotated to more specific terms (5):
Rab7, Vps16B, Atg16, Snx6, Atg5

Identifier: GO:0001845
Parent terms: is a lysosome organization; is a vesicle organization; is a organelle assembly; part of phagocytosis; part of phagosome maturation
Child terms with annotated genes: phagosome-lysosome fusion (5); phagolysosome assembly involved in apoptotic cell clearance (1)
